# cellular response to antibiotic

Organism: Homo sapiens
Source: miEAA, miRPathDB GO Biological process mature

microRNAs (41):
- hsa-let-7c-5p
- hsa-miR-107
- hsa-miR-1179
- hsa-miR-124-3p
- hsa-miR-126-3p
- hsa-miR-135a-5p
- hsa-miR-135b-5p
- hsa-miR-143-3p
- hsa-miR-144-3p
- hsa-miR-145-5p
- hsa-miR-153-3p
- hsa-miR-182-5p
- hsa-miR-200a-3p
- hsa-miR-200b-3p
- hsa-miR-200c-3p
- hsa-miR-205-5p
- hsa-miR-21-5p
- hsa-miR-221-3p
- hsa-miR-222-3p
- hsa-miR-223-3p
- hsa-miR-2277-5p
- hsa-miR-26a-5p
- hsa-miR-27a-3p
- hsa-miR-27b-3p
- hsa-miR-29a-3p
- hsa-miR-29b-3p
- hsa-miR-29c-3p
- hsa-miR-29c-5p
- hsa-miR-30a-5p
- hsa-miR-324-5p
- hsa-miR-34a-5p
- hsa-miR-369-5p
- hsa-miR-425-5p
- hsa-miR-429
- hsa-miR-518c-3p
- hsa-miR-663a
- hsa-miR-9-5p
- hsa-miR-92a-1-5p
- hsa-miR-92a-3p
- hsa-miR-935
- hsa-miR-96-5p
